Compounds and their targets, Probes & Drugs
Organism: Homo sapiens
Each line gives the genes, then the name.

TAAR1 (biochemical pActivity 7.05) -> PD242774
TAAR1 (biochemical pActivity 7.15) -> PD243484
TAAR1 (biochemical pActivity 7.22) -> PD228652
TAAR1 (biochemical pActivity 7.37) -> PD243049
TAAR1 (biochemical pActivity 7.52) -> PD241650
TAAR1 (biochemical pActivity 7.52) -> PD242856
TAAR1 (biochemical pActivity 7.6) -> PD241404
TAAR1 (biochemical pActivity 7.68) -> PD242775
TAAR1 (biochemical pActivity 7.74; cellular pActivity 7.74); TAAR7B (biochemical pActivity 7.05; cellular pActivity 7.05) -> PD241269
TAAR1 (biochemical pActivity 7.82) -> PD242951
TAAR1 (biochemical pActivity 7.83) -> PD242896
TAAR1 (biochemical pActivity 8.01) -> PD241533
TAAR1 (biochemical pActivity 8.07) -> PD243508
TAAR1 (biochemical pActivity 8.1) -> PHENYLETHYL ALCOHOL
TAAR1 (biochemical pActivity 8.14) -> PD243205
TAAR1 (biochemical pActivity 8.15) -> PD241222
TAAR1 (biochemical pActivity 8.17) -> PD241557
TAAR1 (biochemical pActivity 8.35) -> PD241655
TAAR1 (biochemical pActivity 8.41) -> PD241625
TAAR1 (biochemical pActivity 8.43) -> RO-5256390
TAAR1 (biochemical pActivity 8.59) -> PD241761
TAAR1 (biochemical pActivity 8.7) -> PD241373
TAAR1 (biochemical pActivity 8.7) -> PD241521
TAAR1 (biochemical pActivity 8.74) -> PD241721
TAAR1 (biochemical pActivity 8.85) -> PD241567
TAAR1 (biochemical pActivity 8.89; cellular pActivity 7.96) -> PD241652
TAAR1 (biochemical pActivity 9.0) -> PD241522
TAAR1 (biochemical pActivity 9.0; cellular pActivity 8.7) -> PD241214
TAAR1 (biochemical pActivity 9.22; cellular pActivity 7.51) -> RO5203648
TAAR1 (cellular pActivity 5.0) -> Isopropyl-2-phenylethylamine
TAAR1 (cellular pActivity 5.04) -> PD217699
TAAR1 (cellular pActivity 5.13) -> PD217512
TAAR1 (cellular pActivity 5.18) -> PD217436
TAAR1 (cellular pActivity 5.19) -> PD046563
TAAR1 (cellular pActivity 5.32) -> PD227976
TAAR1 (cellular pActivity 5.35) -> PD227753
TAAR1 (cellular pActivity 5.39) -> PD070624
TAAR1 (cellular pActivity 5.43) -> PD046577
TAAR1 (cellular pActivity 5.48) -> LEVMETAMFETAMINE
TAAR1 (cellular pActivity 5.5) -> PD132603
